Transcription factor: NR3C2 (nuclear receptor subfamily 3 group C member 2)
Species: Homo sapiens
Database: ChEA3 tissue library, heart
Content: genes co-expressed with the factor in samples of this tissue

Co-expressed genes (300):
NDUFS1, PRKAA2, PPARGC1B, LONRF2, VWA8, FBXO40, NHLRC2, NFIA, CIPC, SMARCA2, PLCL1, GSAP, PTGR3, ABCC9, NNT, PGR, UBR3, FRY, CCSER2, USP13, ZNF41, SGCD, MTUS1, AKAP6, GPR155,
THSD4, PLD1, PDZD2, CLIC5, TMEM67, PPARA, RRAGD, KBTBD12, ZYG11B, SAMD4A, SORBS1, ASB11, SLC16A7, LYRM7, ATP8A1, AKAP19, ZNF106, NIBAN1, AR, PDE3A, KANK1, PPM1K, LMOD3, PDE1C, ANK2,
PPP2R3A, FBXO3, CPEB3, TRAK1, RNF180, OSBPL1A, OPA1, SATB1, SFMBT1, ABLIM1, TBC1D4, N4BP2L2, FBXW7, CLCN4, SVIL, APPL1, TCP11L2, FILIP1, TRAK2, PAIP2B, KLHL31, ARMC2, FITM2, CYP4V2, RBFOX1,
B3GALT2, DPY19L2, FBXL17, INSR, PIP5K1B, TARS3, ACADSB, SETDB2, DUSP3, MLIP, KLHL7, LRRC2, DNAAF9, KPNA4, SAR1B, DPY19L2P1, PCBD2, ABCA5, AMD1P3, CASQ2, AC013461.1, PTGR2, DENND1B, TRIM69, NCOA2,
RCOR3, MITF, MYLK3, APOOL, TACC2, DPP8, SOS2, CH17-472G23.4, NPY6RP, ZBTB20, CD36, EIF4E3, VPS13D, PXDNL, PTPRM, EXOC6B, ZBTB25, BCO2, ZNF680, TNS1, PDP1, TATDN2P3, GHR, KIAA0232, NIPSNAP2,
EZH1, EPM2A, ZNF780B, RAB9B, ATG14, PALMD, AK3P3, MINDY2, TRMT9B, LDLRAD4, FGD4, NLRC3, HSDL2, TMLHE, KCNA2, SFMBT2, AKAP1, LNPEP, USP46, TCAIM, CUL4A, SIDT1, PCGF5, RASSF9, MYOM2,
ZC3H12C, NXPE3, ZFP3, TMX4, VSTM4, CFLAR, FBXO32, AFG1L, GPD1L, ACACB, PATJ, FASTKD2, PURA, TMEM170B, CMYA5, WWP1, MGAT4A, KATNAL1, PARM1, RNF150, KIF1B, PPP2R5C, ASB8, SESN1, PFKM,
SLC41A1, THRB, GOLGA4, COBL, FEM1C, VPS8, MYOM1, RASAL2, MYOZ2, PPFIBP1, COL15A1, TECRL, ZNF25, MPP7, PRXL2C, RNF115, PFKFB2, PARP9, SLC25A30, CCDC91, ADAM23, GVINP1, DMD, AIG1, GPAT3,
PCYT1A, KCND3, CSGALNACT1, RMDN1, ASH1L, PGM5, ENPP4, RGS6, KLHL24, PLA2G4C, TSPAN12, MRPS30, PDLIM5, MAP4, VLDLR, CLK4, C1orf21, IDH3A, ABCA10, TENM2, SCN5A, KAT2B, PIK3R1, DDX60, DGKG,
ADPRHL1, ATP1A2, GZF1, MTMR10, PRKN, SGCB, AAK1, CAV2, RIC8B, TBC1D8, YAF2, PTCD2, MTMR9, SYNPO2, SPG11, CYSLTR2, BRD10, ITIH5, PPP1R12B, GPR157, PKD1L1, ZNF181, MFN1, NEBL, RBL2,
GARNL3, RHOQ, PCCA, HOMER1, ARHGEF12, MFSD6, PDE4DIP, SRL, PAG1, ZNF546, KCTD9, PTPN20, ATE1, ADAM1B, SLAIN2, SPHKAP, MYZAP, LRRC39, SLC2A12, USF3, RASSF3, MFN2, MYPN, CHCHD3, UBE2D4,
PPP1R1C, NAPG, RETREG1, CDIN1, AGTPBP1, GRM1, SLC25A27, BICRAL, GAB3, SLC1A2, TLL2, EXOG, C10orf71, LPP, DYRK1A, PPARGC1A, ZNF585B, WNK1, NDUFA9, CAVIN4, ASB18, DLAT, EBF2, FCHO2, SGCG
